# protein heterotrimerization

Organism: Danio rerio
Source: Gene Ontology annotations
Aspect: biological process
Evidence codes: IDA direct assay

The formation of a protein heterotrimer, a macromolecular structure consisting of three noncovalently associated subunits, of which not all are identical.

Genes annotated directly (3):
- gabra1 (gamma-aminobutyric acid type A receptor subunit alpha1): acts upstream of or within, IDA PMID:30580138
- gabrg2 (gamma-aminobutyric acid type A receptor subunit gamma2): acts upstream of or within, IDA PMID:30580138
- gabrb2a (gamma-aminobutyric acid type A receptor subunit beta2a): acts upstream of or within, IDA PMID:30580138

Identifier: GO:0070208
Synonyms: protein heterotrimer assembly; protein heterotrimer biosynthesis; protein heterotrimer biosynthetic process; protein heterotrimer formation
Parent terms: is a protein heterooligomerization; is a protein trimerization
